U2-type spliceosomal complex
Homo sapiens, Gene Ontology annotations

Any spliceosomal complex that forms during the splicing of a messenger RNA primary transcript to excise an intron that has canonical consensus sequences near the 5' and 3' ends.

Identifier: GO:0005684
Synonyms: major (U2-type) spliceosomal complex; major spliceosomal complex
Parent terms: is a spliceosomal complex
Child terms with annotated genes: commitment complex (5); U2-type prespliceosome (18); U2-type precatalytic spliceosome (50); U2-type catalytic step 1 spliceosome (67); U2-type catalytic step 2 spliceosome (40); U2-type post-mRNA release spliceosomal complex (3); U2-type post-spliceosomal complex (1)
Aspect: cellular component
Evidence codes: IBA biological aspect of ancestor; IC inferred by curator; IDA direct assay; IEA electronic annotation; IPI physical interaction

Genes annotated directly (22):
- DDX46 (DEAD-box helicase 46): part of, IDA PMID:32494006; IDA PMID:34822310; IDA PMID:36797247
- HTATSF1 (HIV-1 Tat specific factor 1): part of, IDA PMID:32494006; IDA PMID:34822310; IDA PMID:36797247; IBA; 1 more
- PHF5A (PHD finger protein 5A): part of, IPI PMID:27720643; IDA PMID:32494006; IDA PMID:34822310; IDA PMID:36797247
- PRPF31 (pre-mRNA processing factor 31): part of, IC PMID:17412961
- SF3A1 (splicing factor 3a subunit 1): part of, IDA PMID:10882114; IPI PMID:10882114; IDA PMID:32494006; IDA PMID:36797247
- SF3A2 (splicing factor 3a subunit 2): part of, IPI PMID:10882114; IDA PMID:32494006; IDA PMID:34822310; IDA PMID:36797247
- SF3A3 (splicing factor 3a subunit 3): part of, IPI PMID:10882114; IDA PMID:32494006; IDA PMID:34822310; IDA PMID:36797247
- SF3B1 (splicing factor 3b subunit 1): part of, IPI PMID:27720643; IDA PMID:32494006; IDA PMID:34822310; IDA PMID:36104565; 1 more
- SF3B2 (splicing factor 3b subunit 2): part of, IPI PMID:27720643; IDA PMID:32494006; IDA PMID:34822310; IDA PMID:36797247; 1 more
- SF3B3 (splicing factor 3b subunit 3): part of, IPI PMID:27720643; IDA PMID:32494006; IDA PMID:34822310; IDA PMID:36797247
- SF3B4 (splicing factor 3b subunit 4): part of, IPI PMID:27720643; IDA PMID:32494006; IDA PMID:36797247
- SF3B5 (splicing factor 3b subunit 5): part of, IPI PMID:27720643; IDA PMID:32494006; IDA PMID:34822310; IDA PMID:36797247
- SF3B6 (splicing factor 3b subunit 6): part of, IPI PMID:27720643; IDA PMID:32494006; IDA PMID:34822310
- SNRPA1 (small nuclear ribonucleoprotein polypeptide A'): part of, IDA PMID:32494006; IDA PMID:36797247
- SNRPB (small nuclear ribonucleoprotein polypeptides B and B1): part of, IDA PMID:32494006; IDA PMID:36797247
- SNRPB2 (small nuclear ribonucleoprotein polypeptide B2): part of, IDA PMID:32494006; IDA PMID:36797247
- SNRPD1 (small nuclear ribonucleoprotein D1 polypeptide): part of, IDA PMID:32494006; IDA PMID:36797247
- SNRPD2 (small nuclear ribonucleoprotein D2 polypeptide): part of, IDA PMID:32494006; IDA PMID:36797247
- SNRPD3 (small nuclear ribonucleoprotein D3 polypeptide): part of, IDA PMID:32494006; IDA PMID:36797247
- SNRPE (small nuclear ribonucleoprotein polypeptide E): part of, IDA PMID:32494006; IDA PMID:36797247
- SNRPF (small nuclear ribonucleoprotein polypeptide F): part of, IDA PMID:32494006; IDA PMID:36797247
- SNRPG (small nuclear ribonucleoprotein polypeptide G): part of, IDA PMID:32494006; IDA PMID:36797247

Genes annotated directly: part of, IBA (8):
- BUD13 (BUD13 spliceosome associated protein)
- RNF113A (ring finger protein 113A)
- CWC25 (CWC25 spliceosome associated protein)
- CCDC12 (coiled-coil domain containing 12)
- RNF113B (ring finger protein 113B)
- MFAP1 (microfibril associated protein 1)
- CWC22 (CWC22 spliceosome associated protein)
- YJU2B (YJU2 splicing factor homolog B)

Further genes annotated to more specific terms (81):
PPIL1 PRPF3 MAGOHB RBMX2 SLU7 KIN PRPF40B PRKRIP1 GCFC2 CIRSR LSM6 LSM8 MAGOH CWC15 PRPF8 LSM2 PPIE FAM32A SNRPC XAB2 RBM8A SNW1 SNRPGP15 PRPF4 PPWD1
PRPF40A IK ZMAT2 FRG1 SRRM2 CRNKL1 EIF4A3 SYF2 BCAS2 CDC5L LSM5 LUC7L PRPF39 ISY1 LSM3 PRPF6 LSM4 SNRPN SNRNP40 RBM22 DHX8 LUC7L3 SRRM1 PPIL4 WBP4
YJU2 NKAP DHX15 BUD31 PLRG1 CASC3 SNU13 CWC27 SNIP1 DDX42 PRPF19 EFTUD2 AQR PRPF18 CDC40 SNRNP200 LUC7L2 PRPF38A TXNL4A PPIL2 SART1 WDR70 SNRNP70 DHX38 PSME3IP1
U2AF2 LSM7 TFIP11 SMU1 DHX16 CACTIN
